# acetyl-CoA C-acyltransferase activity

Organism: Homo sapiens
Source: Harmonizome dataset GO Molecular Function Annotations 2025
Set type: molecular function
Association: gene-molecular function associations from curated gene annotations
Measurement: association by literature curation

Catalysis of the reaction: acyl-CoA + acetyl-CoA = CoA + 3-oxoacyl-CoA. (Gene Ontology, GO_0003988)

Genes (7):
ACAA1, ACAA2, HADHA, HADHB, SOAT1, SOAT2, SYCP2

Link: http://amigo.geneontology.org/amigo/term/GO:0003988
